Organism: Homo sapiens
Source: Enrichr library Rummagene signatures
Set type: gene sets mined from supplementary tables of open-access papers
Resource: https://rummagene.com/

Labelled up (209):
MCAM, RANBP1, HMGB2, CDC6, NRARP, GPX2, COL6A3, CYP24A1, TGFB2, TRIP13, EBI3, COL4A2, C1QTNF3, ITGAM, BCO1, UGT2B7, IL24, GJB1, STMN1, TOP2A, COL6A1, PLK1, ID4, GDF15, PROC,
COL6A2, HBB, PTGS2, NPM1, CTSK, POLE2, TPM1, MYBL2, CLU, GCGR, COL5A1, FOLH1B, NCAM1, RCN1, TGFB3, RGS16, UGT2B11, ITGA5, SLC39A8, ALOX5, LGALS1, MYH9, ABCA1, ESR1, TAGLN,
ADAM19, ITGAL, A2M, BRCA1, INHBA, EZH2, TSC22D1, SIM2, MSR1, GCM1, MRC1, FBN1, BIRC3, CTSD, TRPV6, PTTG2, RUNX1, FGG, SLC2A2, COL5A2, CLDN1, H2AC21, MMP7, CD68, B4GALT5,
BLVRA, CPT1B, LAMC2, CBS, HERPUD1, UGT2B4, UHRF1, HSD17B1, ENC1, COL1A2, ADAM12, ACADSB, E2F1, COL4A1, PPARA, ALAS2, PRRX1, GC, BCL3, UGT2B15, WAS, HMOX1, VIM, ICAM1, S100A10,
RGN, RAC2, NQO2, UGT2B10, BMP1, PTTG1, UGT2B17, DES, CKS1B, ALOX5AP, IL12RB1, VAV1, COL7A1, PDGFB, SFRP2, PANK1, LCP1, SPI1, PDE4C, PCSK6, ABCC8, CYP1B1, SLC2A4, C3, LMO1,
NPPC, GJA1, PLK4, PRDX4, CRYAB, TFF3, UGT2B28, TIMP1, COL3A1, GRPR, SLC22A2, OAT, TLR2, BMP4, FGB, UBE2C, IGFBP5, CLCA1, DIO3, TGFB1, NKD1, COL1A1, FN1, CYP1A1, CCNB2,
MCM3, FGA, NRP2, CP, MCM5, RAD51, MCM6, FOLH1, EDN1, CD44, PTTG3P, UGT8, FA2H, GAMT, KHK, CD28, CSF1R, PSMB8, FMO1, HBD, LHFPL6, LAIR1, LOX, DKK1, IRF1,
SYN1, NR4A1, RPL6, CD14, EDN3, CSF3R, ODC1, CNR1, PKP1, MAT2A, SLC9A3, REN, SPAG5, FBLIM1, TIMP3, SERPINB9, SOCS3, TNFRSF11B, DUSP4, CCNB1, PIK3R1, ANGPTL4, DSG2, TTC9, KIF11,
SFRP1, NR1D1, CCNA2, CSF1, FGF10, FOXM1, AGT, ADA, LAIR2

Gene list: PMC4430309-pone.0126622.s006.xlsx-TF-Dex-120H-UP Genes
Study: PMC4430309
